Organism: Bos taurus
Source: Gene Ontology annotations
Aspect: biological process
Evidence codes: IEA electronic annotation

Genes annotated directly: involved in, IEA (4):
- EIF3A (eukaryotic translation initiation factor 3 subunit A)
- EIF3B (eukaryotic translation initiation factor 3 subunit B)
- EIF3D (eukaryotic translation initiation factor 3 subunit D)
- EIF3L (eukaryotic translation initiation factor 3 subunit L)

GO term: viral translational termination-reinitiation
A process which occurs as part of viral mRNA translation which allows expression of a downstream open reading frame (ORF) in a dicistronic mRNA. In this process, ribosomes translate the upstream ORF but following termination, a proportion of 40S subunits remain tethered to the mRNA and go on to re-initiate translation at the start codon of the downstream ORF.
Identifier: GO:0075525
Synonyms: termination reinitiation involved in viral translation; viral translation involving termination re-initiation; viral translation involving termination-reinitiation; viral translation involving translational stop-start
Parent terms: is a viral process; part of viral translation
